# Sim1 (single-minded family bHLH transcription factor 1)

Organism: Mus musculus
Source: TFLink, small- and large-scale evidence

Targets (1):
- Pou3f2 (POU domain, class 3, transcription factor 2)
